# ASCL2

Organism: Homo sapiens
Source: Harmonizome dataset Pathway Commons Protein-Protein Interactions
Set type: interacting protein
Association: protein-protein associations from low-throughput or high-throughput protein-protein interaction data
Measurement: association by data aggregation

achaete-scute family bHLH transcription factor 2. This gene is a member of the basic helix-loop-helix (BHLH) family of transcription factors. It activates transcription by binding to the E box (5'-CANNTG-3'). Dimerization with other BHLH proteins is required for efficient DNA binding. Involved in the determination of the neuronal precursors in the peripheral nervous system and the central nervous system. [provided by RefSeq, Jul 2008] (NCBI Entrez Gene Database, 430)

Genes (9):
- APEX1 (apurinic/apyrimidinic endodeoxyribonuclease 1)
- NCOA6 (nuclear receptor coactivator 6)
- CALM1 (calmodulin 1)
- HCFC1 (host cell factor C1)
- KMT2C (lysine methyltransferase 2C)
- TUBA4A (tubulin alpha 4a)
- RBBP5 (RB binding protein 5, histone lysine methyltransferase complex subunit)
- EP300 (EP300 lysine acetyltransferase)
- TUBB (tubulin beta class I)

Link: http://www.ncbi.nlm.nih.gov/gene/430
